Organism: Caenorhabditis elegans
Source: Alliance of Genome Resources disease annotations
Evidence codes: IEA electronic annotation

Associated genes (1):
- sedl-1 (putative trafficking protein particle complex subunit 2): implicated via orthology, IEA based on TRAPPC2 (Hsa), TRS20 (Sce)

Disease: X-linked spondyloepiphyseal dysplasia tarda
A spondyloepiphyseal dysplasia that is characterized by impaired growth of bones of the spine and the ends of long bones in the arms and legs and has material basis in mutation in the SEDL gene on chromosome Xp22.
Identifier: DOID:0080362
Synonyms: SED tarda, X-linked; X-linked SED; X-linked SEDT
Parent terms: is a spinal disease; is a X-linked recessive disease; is a spondyloepiphyseal dysplasia tarda
